Transcription factor: ZNF674 (zinc finger protein 674)
Species: Homo sapiens
Database: ChEA3 tissue library, hematopoietic
Content: genes co-expressed with the factor in samples of this tissue

Co-expressed genes (300):
TYRO3, PDE4C, SLC7A14, CHST6, RP11-648O15.1, CA5A, PSPN, DACT3, MOBP, FBXO27, GALR1, SSTR2, MOGAT3, MAS1, SCIN, PLPP2, RIMS2, CATSPERG, ZNF382, SH2D3A, HAMP, AC073065.3, TCF23, P2RX5-TAX1BP3, PARD6G,
AC016712.1, DRAXIN, TLCD2, CPT1C, LRRC74B, GGT6, USHBP1, C2orf92, GLB1L3, ADAM29, PRKN, HAP1, TSPAN10, CHRNA5, ANKS1B, NPFFR1, RP11-2I17.1, ADGRF1, CFAP92, DENND2A, TFAP4, MYH7B, RP11-15G8.1, DOCK8-AS1, PCDHB1,
EMP2, COLEC12, TMEM52B, PLA2G4C, ZNF774, SLC1A6, MYO15A, ATP6V0D2, TACC2, PKD1L2, TSLIG3C, KCNJ6, WDR31, HINFP, MARVELD3, SLC29A4, AC012454.4, NICN1, ZBTB8B, FRMPD1, RERG, RPP14, POLN, RBM22P2, ADAMTS4,
CNDP1, SPATA6L, ZNF843, TRIM16L, CA6, SLC28A2, TRIM73, GREB1, RGS9, CDKL5, CTB-167G5.6, LRTOMT, ZNF713, SCN3B, IYD, PDP2, GHR, ARPIN, SLC14A2, ACBD7, PRELP, PIGR, EFCAB11, SHISA9, YWHAQP5,
KCNK3, GEMIN6, ZNF556, DISP2, PROSER3, CCR4, SLC24A2, ELAPOR1, ZNF793, TMEM134, CCNB3P1, RGMA, SPIRE2, SLC36A2, MEIOC, MRPS17P1, FUT2, AARD, TMEM105, CTRC, SCRG1, RP11-333E13.4, ZNF519, NR1I3, PTGR2,
CFAP221, RP11-346I3.2, EML1, SULT2A1, OPRD1, RP11-382D8.5, SLC47A1, GNRHR2, PLEKHA1, BCL2L15, WTIP, PRR27, CFAP74, NMNAT1, TINAGL1, IGHVII-28-2, SLC51A, GJC1, SLC25A16, SAMD5, LGI1, KCTD19, SLC35E3, GPR157, RBFOX3,
CEACAM19, AMD1P4, NOS1, SVOP, ASB18, BMPR1A, SLC19A4P, BNIP3P28, ANKRD62, SYNPO2L, ANKS4B, PRSS27, SLC27A1, KIR3DX1, DNAL1, RP3-449O17.1, ARL10, MCF2L2, LRRC36, C2orf80, TAF1L, UQCRHL, MIR9-1HG, PRR19, FARP1,
STAC2, DENND2C, HRG, ADGRG2, DMC1, ATP1A4, AS3MT, SYTL2, VSTM4, MGAT4C, KLHL35, HTRA4, TNFRSF9, LYPD5, HMGB1P39, DUOX1, RP11-484L7.1, RSPH10B2, ACOT11, MDS2, RP11-44F14.1, CHST5, HCAR1, ZNF483, CYP4F8,
KCNE4, C5AR2, RP11-286N22.8, BORCS8, FITM2, BCAS4, PSMD10P2, NPHP1, RP11-307A17.2, KCNJ5, CAMK2B, ZNF283, CACNA1A, FBXO48, ACOXL, PCDHB9, SLC52A3, DNAAF1, ETFBKMT, TMEM130, FER1L5, MOCS3, MPLKIP, CACNB3, GYG2P1,
ZNF19, ZNF716, MAST1, VENTXP4, TMEM120B, ONECUT3, NANOG, HES2, TOGARAM2, CABP4, TTC16, C6orf141, FBLIM1, SLITRK2, OTUD7B, C1QTNF6, PYGM, RP11-386I23.1, MAGI2, INO80C, FFAR4, CCDC40, FAM216A, RP11-111M22.2, LINC03042,
RP11-568K15.1, SGSM1, SLC13A5, FER1L4, LRRC74BNL, AP4S1, ZNF554, TTC22, FBXL8, EFCAB6, AL354828.1, NUGGC, SYT12, MTFMT, RP1-34L19.1, MIOX, PGBD5, RSPH10B, RP11-169L17.3, RDH16, SLC52A1, SOX13, KCNA7, GTF2IRD2, KCNH6,
POTEC, GFOD2, CMB9-22P13.1, APBA3, ZBTB8A, GNAL, FAM227A, L2HGDH, MAPT, ITIH5, RP11-231P20.2, TMEM213, A1BG, EFCAB12, ZNF969P, ZFP14, LRMDA, GTF2IP7, TTLL9, LEP, PGBD4, SLC1A2, RP13-130D24.1, RP11-58E21.1, ZNF490
